Organism: Homo sapiens
Source: KEA3, STRING.bind library
Content: physical partners from STRING

Interacting proteins (144):
BUB1B TONSL CDC20B STAG2 CDK3 TUBG1 RBBP8 WDR38 NUF2 H2AZ2 PPP2CB JUN UBE2E2 TUBA1B SMC1B SFI1 SMC2 CLIP4 SMC3 TUBB8B VRK1 PLK4 TRAP1 CEP152 PPP2CA
CDK15 KIF22 TUBGCP6 TUBA3D PPP2R1B TUBB4A LSP1 AURKA CDK14 AURKB TP53 NCOA5 STAG1 CDK5RAP2 CEP97 TUBB2A ZWILCH HSP90AA1 RPS27A TUBB H2AZ1 CDC20 CD209 PPP1CC PPP1CA
TUBA1A TUBA3C KIF18A RAC3 PDS5B CDK17 RPS6KA2 RAF1 CDC16 RAB11A RAD21 TUBA4A CLEC4M TUBB8 ANAPC4 TUBA1C KIF6 STAG3 BUB3 A1BG-AS1 HSP90AB1 ANAPC1 FOXM1 RAD21L1 CEP135
MAD2L1 RAC2 TUBA3E NUP98 SMC4 PCM1 HAUS6 CNTRL UBE2E3 KSR1 AARS2 TUBG2 CDK16 CETN2 GOLGB1 PDS5A CDK18 REC8 CIB1 RAC1 NCAPG2 BIRC5 TUBB2B CENPE TTK
KIF18B CDC23 KNTC1 BUB1 KIF2B INCENP KIF2A TEN1-CDK3 CPAP TUBGCP3 KIF2C TUBD1 HSP90B1 PPP1CB AARS1 CETN3 NCAPD3 CEP63 CDC42 BORA TPX2 CDCA8 UBE2I CLASP2 CDC27
NUDC RAB11B FZR1 CLASP1 SMC1A TUBGCP2 NCAPH2 KIF19 UBE2C CKAP5 CDCA5 CDK2 SPDL1 CDK1 CETN1 NDC80 KIF24 TUBB4B AURKC

Kinase: PLK3 (polo like kinase 3)
